Organism: Rattus norvegicus
Source: Gene Ontology annotations
Aspect: molecular function
Evidence codes: IEA electronic annotation; ISO sequence orthology

Genes annotated directly (1):
- Tspo2 (translocator protein 2): enables, IEA; ISO

GO term: 5-aminolevulinic acid transmembrane transporter activity
Enables the transfer of 5-aminolevulinic acid from one side of a membrane to the other.
Identifier: GO:0140485
Parent terms: is a monocarboxylic acid transmembrane transporter activity; is a amino acid transmembrane transporter activity
